# Cross-presentation of soluble exogenous antigens (endosomes)

Organism: Homo sapiens
Source: Harmonizome dataset Reactome Pathways 2024
Set type: pathway
Association: protein-pathway associations from curated pathways
Measurement: association by literature curation

Genes (36):
PSMD6, PSMD13, PSMD2, PSMA5, PSMD3, MRC1, PSMC6, CD207, PSMA3, PSMC1, SEM1, PSMC5, PSMD7, PSMB3, PSMB5, PSMD12, PSMA7, PSMA1, ADRM1, PSMB6, PSMD11, PSMD8, PSMA2, PSMB7, PSMC2,
PSMB2, PSMD1, PSMC4, PSMB1, PSMA6, PSMD14, FCGR1A, PSMB4, PSMA4, MRC2, PSMC3

Link: https://reactome.org/PathwayBrowser/#/R-HSA-1236978
